Abnormality of pulmonary valve
Homo sapiens, Enrichr library DisGeNET

Set type: genes associated with a disease
Resource: https://www.disgenet.org

Genes (30):
EOGT ARHGAP31 JMJD1C UFD1 HIRA DLL4 KAT6B SEC24C SOS2 PTPN11 RAF1 NRAS GP1BB LZTR1 RREB1 RIT1 RASA2 RBPJ COMT KRAS SOS1 DOCK6 RRAS NOTCH1 A2ML1
TMEM70 TBX1 KIF7 BRAF ARVCF
